ABprppaa
Caenorhabditis elegans, WormBase anatomy annotations

embryonic cell

Identifier: WBbt:0005984
Parent terms: is a embryonic cell

Genes expressed here (5):
- hlh-2 (Helix-loop-helix protein hlh-2): WBPaper00002826
- egl-18 (Putative transcription factor egl-18): WBPaper00004833
- ten-1 (EGF-like domain-containing protein;Teneurin-1;Tox-GHH domain-containing protein): WBPaper00025239
- elt-6 (Transcription factor elt-6): WBPaper00040986; WBPaper00004833
- hcp-3 (Histone H3-like centromeric protein hcp-3): uncertain, WBPaper00005281

Genes expressed here: WBPaper00040986 (33):
aptf-4 attf-2 B0310.2 ceh-36 ceh-43 cnd-1 dpl-1 dsl-1 egl-27 F16B12.6 fkh-4 gadr-1 hmg-1.2 irx-1 isw-1 lin-13 lin-26 lsy-27 mep-1 mml-1 moe-3 myrf-2 nfyb-1 nhr-2 pbrm-1
pes-1 sdc-2 sea-1 sma-9 swsn-7 T22C8.3 tlp-1 ZK185.1
